Organism: Homo sapiens
Source: Enrichr library Rummagene transcription factors
Set type: gene sets mined from supplementary tables of open-access papers
Resource: https://rummagene.com/

Genes (169):
SETD2, RAB11B, FN1, NFE2L2, EEF2K, CDH3, GAB2, IGFBP2, TP53, CTNNB1, TFRC, CDKN1B, ESR1, PRKCA, PXN, PTEN, RAD51, TIGAR, CASP7, EIF4EBP1, SERPINE1, YAP1, CHEK2, WWTR1, FOXO3,
SYP, BCL2L11, MAPK9, XRCC5, ASNS, CCNB1, CHEK1, CDH1, AXL, SCD, LCN2, ETS1, CDKN2A, ANXA1, CAV1, MS4A1, HSPA1A, SMAD1, SMAD4, RBM15, RAB11A, DIABLO, NOTCH1, NF2, EZH2,
PDCD4, FOXM1, TP63, CASP9, SRC, PARK7, FASN, MRE11, GAPDH, AR, PRKAA1, SQSTM1, RPS6, MTOR, PIK3R1, VHL, PARP1, IRS1, AKT3, AKT1, MAP2K1, BIRC2, CDH2, MAPK1, TSC2,
MET, CCNE1, KDR, RB1, YWHAZ, G6PD, SNAI1, CASP8, GSK3A, ACVRL1, KEAP1, RPS6KB1, AKT2, NRAS, RPS6KA1, ERCC1, PREX1, BAX, GAB4, PIK3R2, CDK1, TYMS, RICTOR, ITGA2, MSH2,
SMAD3, TP53BP1, PGR, KRT5, EGFR, TSC1, XRCC1, YBX1, EEF2, RAB25, CLDN7, STAT5A, SYK, PDK1, E2F1, BRAF, PECAM1, MAPK14, GSK3B, PDCD1, NAPSA, RAD50, MACC1, CDKN1A, PIK3CA,
ACACA, BID, CTLA4, ATM, XBP1, BECN1, GATA3, MSH6, STMN1, LCK, CCND1, YWHAE, CHGA, PRDX1, BAK1, BCL2L1, KIT, ARID1A, CASP3, BCL2, BRCA2, INPP4B, CCNE2, COL6A1, ERBB2,
MYH11, SRSF1, EIF4E, YWHAB, STK11, CD274, DVL3, ERBB3, RPTOR, NKX2-1, PCNA, ERRFI1, NRG1, ANXA7, BAP1, RAF1, PEA15, TUBA1B, TGM2

Gene list: PMC10017798-41598 2022 26776 MOESM3 ESM.xlsx-B7-H6-Gene HMX1
Study: PMC10017798
